# EPIDERMIS

Organism: Homo sapiens
Source: Enrichr library TISSUES Curated 2025
Set type: genes or proteins expressed in a tissue or cell type
Resource: https://tissues.jensenlab.org/Search

Genes (261):
KRT33B, KRTAP12-3, KRTAP19-8, ANGPTL4, HNRNPL, KRTAP10-12, MICOS10-NBL1, SNAI2, KRTAP5-3, LAMA4, KRTAP15-1, YWHAH, LGALS7B, GADD45GIP1, APEX1, SYPL1, CANX, TWF2, PSMA5, DNAJC5, KRTAP19-5, KRT10, DEFB103A, DDB2, PNN,
DMKN, NCAPG, DST, KRTAP20-4, KRTAP10-2, TMEM45A, GPR143, RAB27B, CHRM5, KRTAP10-3, DSG1, PSMB4, KLK5, RDH16, VAV3, PTK2, KRTAP19-3, DDX11, CORO1A, BNC1, NRBF2, KRTAP10-8, NACC1, RBBP4, TYRP1,
EIF3A, DZANK1, KRTAP24-1, PADI3, SPRR2E, GRB2, PTK6, IGF1R, APOBEC3A_B, TGM1, KRTAP22-2, KRTAP6-3, RNASE7, CALU, GBP2, LITAF, KRTAP10-6, ABCB5, KRTAP12-4, FLG2, S100A9, KRTAP26-1, PRELID1, S100A7A, S100A2,
TPM4, KRTAP13-4, ALOX12B, WARS1, KRT2, PRDX2, SPRR2D, FRMD6, TMEM9, DDR1, SH3BGRL3, KRTAP10-5, ENTPD6, CORO2A, KRTAP13-2, KRTAP10-4, CARMIL2, KRTAP5-10, TPM3, EVPL, ZNF622, TFDP2, ENTPD3, DDB1, KRTAP20-1,
KRT7, PPHLN1, FLNB, TP63, DDX56, KRTAP5-7, ARL6IP5, PDIA3, S100A10, DEFB103B, KRTCAP2, CSTA, KRTAP12-1, CCNE2, TECR, ATIC, CCDC80, LAMC2, PLAAT4, RNF31, UBE2Q1, SRI, S100A11, CXCL10, COPS7A,
CHRFAM7A, KRT16, ITGA6, LIPN, PI3, RO60, GDI1, DDR2, KRT31, KRTAP20-3, CNFN, COL7A1, ELP5, MTIF3, KRTAP6-1, PSAPL1, YWHAQ, RAB30, KRTAP20-2, SERPINB1, AIG1, TSC22D3, CXCL9, KRTAP19-1, KRT6B,
DSG4, KRTAP10-7, PTBP1, PSMB2, KLF2, KLK6, RAB31, GLRX3, FCRLA, SPINK5, ALG8, S100A8, CALR, KRTAP22-1, SAP18, EEF1B2, KRTAP5-1, FOXE1, GJB6, CHRNA3, CDSN, SUGCT, KRTAP10-1, KRT19, CDCP1,
STIP1, KRTAP5-4, KRTAP10-10, GHITM, KRTAP7-1, PKP1, PSME1, RHEB, KRT14, KRTAP21-2, CITED1, UBAP2L, DHRS9, FABP5, KRTAP10-11, CXCL11, RAB23, KRTAP12-2, KRTAP8-1, CGGBP1, REXO2, FLOT2, MST1R, HRNR, YWHAB,
TPT1, IL36G, PSMB3, S100A7, DSC3, SPRR3, USP15, KRTAP25-1, HNRNPH3, ITGB6, LIPK, CCNDBP1, PERP, AMPD3, KRTAP27-1, RAB11FIP5, KRTAP21-1, MTAP, PPL, KRT75, RAB27A, APOBEC3B, MELK, SGK1, ATP2C1,
FZD9, KRTAP5-2, VPS4A, LAMB3, KRTAP19-4, KRTCAP3, LCE6A, PADI1, RNF4, KRTAP5-11, TUBA1B, KRTAP19-2, KRTAP13-1, BNIP3L, IVL, IL15, KRTAP19-6, EPN3, KRTAP19-7, CELA1, VPS25, LIPM, FGFR3, ENTPD2, SLC7A8,
SDR16C5, CASP14, SPRR1B, HNRNPH1, EIF2AK1, KRT35, SPRR1A, KRT32, CD44, ITGB3, UBE3A
